microRNA set: NAIF1
Species: Homo sapiens
Database: miEAA, miRTarBase mature

microRNAs (14):
hsa-miR-3182, hsa-miR-6859-3p, hsa-miR-6834-3p, hsa-miR-8064, hsa-miR-4433b-5p, hsa-miR-4717-3p, hsa-miR-4640-3p, hsa-miR-125a-5p, hsa-miR-4433a-5p, hsa-miR-6846-3p, hsa-miR-7973, hsa-miR-6801-3p, hsa-miR-6884-3p, hsa-miR-6810-3p
